Organism: Mus musculus
Source: miEAA, GO Annotations indirect mature

microRNAs (1):
mmu-miR-155-5p

microRNA set: prostaglandin catabolic process (GO:1905344)
